Organism: Sus scrofa
Source: Gene Ontology annotations
Aspect: biological process
Evidence codes: IBA biological aspect of ancestor; IEA electronic annotation

Genes annotated directly (1):
- LNPK (lunapark, ER junction formation factor): involved in, IEA; IBA

Genes annotated directly: involved in, IBA (4):
REEP1, REEP3, REEP4, TMEM33

Genes annotated directly: involved in, IEA (5):
DMTN, RAB18, RETREG3, RTN4, TMEM170A

Further genes annotated to more specific terms (5):
ZFYVE27, ATL2, RTN2, ATL3, ATL1

GO term: endoplasmic reticulum tubular network organization
A process that is carried out at the cellular level which results in the assembly, arrangement of constituent parts, or disassembly of the endoplasmic reticulum (ER) tubular network. The ER tubular network is the ER part that that has membranes with high curvature in cross-section.
Identifier: GO:0071786
Synonyms: endoplasmic reticulum tubular network organisation; ER tubular network organisation; ER tubular network organization
Parent terms: is a endoplasmic reticulum organization
Child terms with annotated genes: endoplasmic reticulum tubular network formation (3); endoplasmic reticulum tubular network maintenance (1); endoplasmic reticulum tubular network membrane organization (5)
